FOXF1 (forkhead box F1)
Homo sapiens, ChEA3 tissue library, other lower GI

Content: genes co-expressed with the factor in samples of this tissue

Co-expressed genes (300):
MAB21L2, CPE, COL13A1, FZD7, NTN1, KCNH2, FHL1, NKX2-3, CMIP, RP11-434H6.2, RNF112, GRIK5, CXCL12, EMILIN1, ASB2, HTRA3, ITM2C, H1-10, TCF21, GDNF, SPEG, NRP2, SSTR5, JPH2, BAHCC1,
IRF2BPL, FOXF2, MCAM, ZNRF2P1, SLITRK3, FZD8, SORBS1, LRP5, NEURL1B, NRARP, FNBP1, IRAG1, HOXC6, FGFR1, HOXC8, PPP1R12B, KCNQ4, TNRC18, JADE2, IGSF9B, ABR, ANGPTL6, PGM5, NACC2, DAAM2,
NCS1, RAPGEF1, FIBIN, SKI, PIEZO1, DAB2IP, MN1, SYNPO, EHBP1L1, AOC3, PTGIS, SCN4B, CACNA1H, NFASC, CDC42EP5, SMTN, GPR142, ATP2A3, CPXM2, THRA, TSPAN18, TACR2, TINAGL1, SVIL, FOXO6,
NYAP1, PLXNA2, BCHE, PNMA1, COL16A1, FOXP4, SFRP2, DACT1, FNDC1, CNN1, NFIX, TNS1, SRF, MYH11, ARHGEF10L, MYO18A, SPNS2, REPIN1, RSPO2, SORCS2, GDF10, ACTG2, BARX1, C7, IGDCC4,
ILRUN, PIK3C2B, CSRP1, COLEC12, MSRB3, DMPK, FRZB, DNAJB5, TMEM238, PTPRN2, DUSP26, ANKRD63, MUC2, CAVIN1, EPHB2, INPP5A, MYL9, FLNC, PITX1, TAGLN, EPPK1, C2orf72, CACNA1C, CLEC2L, TLE3,
NCAM1, DPYSL3, ANKS1A, GIPC3, FBRSL1, PI4KA, KCNMA1, IL11RA, PCP4L1, TTYH3, FEV, CAMK2N1, HES4, STAT5B, NDST1, GPC3, CEBPA, VAV2, ITGA9, RXRA, REG4, ALDH1B1, TPM1, HNRNPUL2-BSCL2, EN1,
ADD1, AKAP1, WDR1, GNG8, PPP1R1A, MTSS2, C1QL1, EFNB1, AC005014.5, ANXA6, SIRPA, IRF2BP2, RP11-958N24.1, TRIL, FOXK1, NECTIN1, IGLON5, SLC9A3, INSM1, RALGDS, APP, PBX3, RCAN2, BRPF3, TRAF3,
CDX2, ARHGEF11, NEURL1, HNRNPL, JCAD, SEPTIN8, CYTH3, ZFPM1, MNX1, ITGA7, GRB2, ITPKB, PHF2, MAML1, ABL1, ACTN1, RASD2, AMH, PDLIM3, TMEM176B, SLC45A3, FGFR4, RAVER1, KANK4, NOTCH1,
GPR17, VASP, POPDC2, HSPG2, GEM, MSNP1, SYNM, TBC1D1, ITLN1, HS6ST1P1, RPL7P3, PLIN4, EEF1A1P15, PLPPR3, SOX9, MAPK4, ARAP1, MEGF8, BTBD17, RP11-162P23.2, MLLT1, PLEKHA6, TOM1L2, BCL2L2, ADAM19,
MPP2, RIN3, PLXNB3, ADGRB2, PADI2, GNAI2P1, TLN1, GPR119, CACNA2D2, CHGA, GLP2R, GRIK4, MAN2B1, KLF13, HSPB7, ITGB1P1, DVL3, AMN, SLC29A1, MFAP4, SYT13, COL8A2, CRYBA2, GRK5, APLP2,
ADGRA1, TSPAN7, ZNF219, KDM6B, KHSRP, SLC8A2, MINK1, ADGRA2, RNF44, CYP26B1, PABPC1P10, ZFTA, ADAMTS14, ESYT2, OPTN, MICAL3, TMEM176A, WNK2, ARHGEF18, ARHGEF40, LASP1, SPRY4, CFL1P4, KCNN3, NUTM2F,
GRK2, CORO1C, PDE2A, TEF, JAM3, RP11-350D17.3, CHMP4B, RP4-640E24.1, NINL, HNRNPA3P16, URAD, CTB-158E9.2, ELF4, WBP1L, STK11, ENTR1P2, NTN3, MIB2, LRCH1, RAP1BP1, GCG, GFRA3, SETD1B, LTBP3, SNRPGP8
